# microcephaly

Organism: Xenopus tropicalis
Source: Alliance of Genome Resources disease annotations
Evidence codes: IEA electronic annotation

A congenital nervous system abnormality that is characterized by a significantly smaller than normal head in infants.

Associated genes (75):
- mad1l1 (mitotic arrest deficient 1 like 1): implicated via orthology, IEA based on Mad1 (Dme)
- mapkbp1 (mitogen-activated protein kinase binding protein 1): implicated via orthology, IEA based on Wdr62 (Dme)
- stil (STIL, centriolar assembly protein): implicated via orthology, IEA based on stil (Dre)
- xrcc4 (X-ray repair complementing defective repair in Chinese hamster cells 4): implicated via orthology, IEA based on XRCC4 (Hsa)
- ctu2 (cytosolic thiouridylase subunit 2): implicated via orthology, IEA based on CTU2 (Hsa)
- mcph1 (microcephalin 1): implicated via orthology, IEA based on MCPH1 (Dme), MCPH1 (Hsa), Mcph1 (Mmu)
- wdr62 (WD repeat domain 62): implicated via orthology, IEA based on Wdr62 (Dme)
- exoc7 (exocyst complex component 7): implicated via orthology, IEA based on exoc7 (Dre)
- slc25a19 (solute carrier family 25 (mitochondrial thiamine pyrophosphate carrier), member 19): implicated via orthology, IEA based on SLC25A19 (Hsa)
- aars1 (alanyl-tRNA synthetase 1): implicated via orthology, IEA based on ALA1 (Sce)
- auts2 (AUTS2, activator of transcription and developmental regulator): implicated via orthology, IEA based on auts2a (Dre)
- esco2 (establishment of sister chromatid cohesion N-acetyltransferase 2): implicated via orthology, IEA based on ESCO2 (Hsa)
- wars1 (tryptophanyl-tRNA synthetase 1): implicated via orthology, IEA based on WARS1 (Hsa)
- ppil1 (peptidylprolyl isomerase like 1): implicated via orthology, IEA based on Ppil1 (Mmu)
- tcp10l2 (t-complex 10 like 2): implicated via orthology, IEA based on Sas-4 (Dme)
- cdk5rap2 (CDK5 regulatory subunit associated protein 2): implicated via orthology, IEA based on CDK5RAP2 (Hsa), Cdk5rap2 (Mmu), cnn (Dme)
- wdfy3 (WD repeat and FYVE domain containing 3): implicated via orthology, IEA based on WDFY3 (Hsa)
- chka (choline kinase alpha): implicated via orthology, IEA based on CKI1 (Sce)
- cars1 (cysteinyl-tRNA synthetase 1): implicated via orthology, IEA based on CARS1 (Hsa), CRS1 (Sce)
- smpd4 (sphingomyelin phosphodiesterase 4): implicated via orthology, IEA based on SMPD4 (Hsa)
- nsd1 (nuclear receptor binding SET domain protein 1): implicated via orthology, IEA based on NSD1 (Hsa)
- wdr81 (WD repeat domain 81): implicated via orthology, IEA based on Wdr81 (Dme)
- kcna4 (potassium voltage-gated channel subfamily A member 4): implicated via orthology, IEA based on KCNA4 (Hsa)
- psmb1 (proteasome subunit beta 1): implicated via orthology, IEA based on PSMB1 (Hsa), psmb1 (Dre)
- nde1 (nudE neurodevelopment protein 1): implicated via orthology, IEA based on NDE1 (Hsa)
- igf1 (insulin like growth factor 1): implicated via orthology, IEA based on IGF1 (Hsa)
- msmo1 (methylsterol monooxygenase 1): implicated via orthology, IEA based on MSMO1 (Hsa)
- tuba1cl (tubulin alpha 1c like gene 1): implicated via orthology, IEA based on TUBA1A (Hsa)
- eftud2 (elongation factor Tu GTP binding domain containing 2): implicated via orthology, IEA based on EFTUD2 (Hsa)
- dync1i2 (dynein, cytoplasmic 1, intermediate chain 2): implicated via orthology, IEA based on DYNC1I2 (Hsa)
- dohh (deoxyhypusine hydroxylase): implicated via orthology, IEA based on DOHH (Hsa)
- copb1 (COPI coat complex subunit beta 1): implicated via orthology, IEA based on COPB1 (Hsa)
- chkb (choline kinase beta): implicated via orthology, IEA based on CKI1 (Sce)
- trmt10a (tRNA methyltransferase 10A): implicated via orthology, IEA based on TRM10 (Sce), TRMT10A (Hsa)
- plaa (phospholipase A2-activating protein): implicated via orthology, IEA based on PLAA (Hsa)
- cit (citron rho-interacting serine/threonine kinase): implicated via orthology, IEA based on Cit (Rno)
- tuba1cl.3 (tubulin alpha 1c like, gene 3): implicated via orthology, IEA based on TUBA1A (Hsa)
- asns (asparagine synthetase (glutamine-hydrolyzing)): implicated via orthology, IEA based on ASNS (Hsa)
- exosc1 (exosome component 1): implicated via orthology, IEA based on CSL4 (Sce)
- eif5a2 (eukaryotic translation initiation factor 5A): implicated via orthology, IEA based on EIF5A (Hsa)
- diaph3 (diaphanous related formin 3): implicated via orthology, IEA based on dia (Dme)
- etnk1 (ethanolamine kinase 1): implicated via orthology, IEA based on CKI1 (Sce)
- mad2l1 (mitotic arrest deficient 2 like 1): implicated via orthology, IEA based on mad2 (Dme)
- kif20b (kinesin family member 20B): implicated via orthology, IEA based on Kif20b (Mmu)
- diaph1 (diaphanous related formin 1): implicated via orthology, IEA based on dia (Dme)
- ppp1r15b (protein phosphatase 1 regulatory subunit 15B): implicated via orthology, IEA based on PPP1R15B (Hsa)
- prune1 (prune exopolyphosphatase 1): implicated via orthology, IEA based on PRUNE1 (Hsa)
- adarb1 (adenosine deaminase, RNA-specific, B1): implicated via orthology, IEA based on ADARB1 (Hsa)
- copb2 (COPI coat complex subunit beta 2): implicated via orthology, IEA based on Copb2 (Mmu)
- atp1a2 (ATPase, Na+/K+ transporting, alpha 2 polypeptide): implicated via orthology, IEA based on ATP1A2 (Hsa)
- LOC100489802 (protein phosphatase 1 regulatory subunit 15A): implicated via orthology, IEA based on PPP1R15B (Hsa)
- plekhg2 (pleckstrin homology and RhoGEF domain containing G2): implicated via orthology, IEA based on PLEKHG2 (Hsa)
- stambp (STAM binding protein): implicated via orthology, IEA based on STAMBP (Hsa)
- rttn (rotatin): implicated via orthology, IEA based on RTTN (Hsa)
- manf (mesencephalic astrocyte-derived neurotrophic factor): implicated via orthology, IEA based on MANF (Hsa)
- ankle2 (ankyrin repeat and LEM domain containing 2): implicated via orthology, IEA based on Ankle2 (Dme)
- cenpt (centromere protein T): implicated via orthology, IEA based on CENPT (Hsa)
- aars2 (alanyl-tRNA synthetase 2, mitochondrial): implicated via orthology, IEA based on ALA1 (Sce)
- katnb1 (katanin regulatory subunit B1): implicated via orthology, IEA based on kat80 (Dme)
- odf2 (outer dense fiber of sperm tails 2): implicated via orthology, IEA based on odf2a (Dre)
- fam20c (family with sequence similarity 20 member C): implicated via orthology, IEA based on FAM20C (Hsa)
- aspm (abnormal spindle microtubule assembly): implicated via orthology, IEA based on Aspm (Mmu), asp (Dme), aspm (Dre), aspm-1 (Cel)
- spop (speckle type POZ protein): implicated via orthology, IEA based on SPOP (Hsa)
- mfsd2a (major facilitator superfamily domain containing 2A): implicated via orthology, IEA based on mfsd2aa (Dre)
- tubb (tubulin beta class I): implicated via orthology, IEA based on Tubb5 (Mmu)
- nars1 (asparaginyl-tRNA synthetase 1): implicated via orthology, IEA based on NARS1 (Hsa)
- dnmt3a (DNA (cytosine-5-)-methyltransferase 3 alpha): implicated via orthology, IEA based on DNMT3A (Hsa)
- ccdc32 (coiled-coil domain containing 32): implicated via orthology, IEA based on CCDC32 (Hsa)
- dtymk (deoxythymidylate kinase): implicated via orthology, IEA based on DTYMK (Hsa)
- tti1 (TELO2 interacting protein 1): implicated via orthology, IEA based on TTI1 (Hsa)
- rad50 (RAD50 homolog, double strand break repair protein): implicated via orthology, IEA based on RAD50 (Hsa)
- pus7 (pseudouridine synthase 7): implicated via orthology, IEA based on PUS7 (Sce)
- dhx37 (DEAH-box helicase 37): implicated via orthology, IEA based on ECM16 (Sce)
- diaph2 (diaphanous related formin 2): implicated via orthology, IEA based on dia (Dme)
- LOC100497157 (tubulin alpha-1A chain): implicated via orthology, IEA based on TUBA1A (Hsa)

Further genes annotated to more specific terms (100):
- sass6 (SAS-6 centriolar assembly protein)
- rab3gap1 (RAB3 GTPase activating protein catalytic subunit 1)
- eif2s3 (eukaryotic translation initiation factor 2 subunit gamma)
- tuba5 (tubulin alpha 5)
- tuba4a (tubulin alpha 4a)
- tubgcp2 (tubulin gamma complex component 2)
- rpl10 (ribosomal protein L10)
- phgdh (phosphoglycerate dehydrogenase)
- sass6l (spindle assembly 6 like)
- med17 (mediator complex subunit 17)
- ncapd2 (non-SMC condensin I complex subunit D2)
- tuba1b (tubulin alpha 1b)
- trip13 (thyroid hormone receptor interactor 13)
- wls (wntless Wnt ligand secretion mediator)
- cdk6 (cyclin-dependent kinase 6)
- psat1 (phosphoserine aminotransferase 1)
- slc9a6 (solute carrier family 9, subfamily A (NHE6, cation proton antiporter 6), member 6)
- csnk1e (casein kinase 1 epsilon)
- pnkp (polynucleotide kinase 3'-phosphatase)
- MGC89056 (MGC89056 protein)
- lmnb2 (lamin B2)
- vps13a (vacuolar protein sorting 13 homolog A)
- lage3 (L antigen family member 3)
- nsdhl (NAD(P) dependent 3-beta-hydroxysteroid dehydrogenase NSDHL)
- wdr4 (WD repeat domain 4)
- gon7 (GON7 subunit of KEOPS complex)
- ncapd3 (non-SMC condensin II complex subunit D3)
- wdr73 (WD repeat domain 73)
- yrdc (yrdC N6-threonylcarbamoyltransferase domain containing)
- zeb2 (zinc finger E-box binding homeobox 2)
- col4a1 (collagen, type IV, alpha 1)
- bub1b (BUB1B, mitotic checkpoint serine/threonine kinase)
- ptpmt1 (protein tyrosine phosphatase, mitochondrial 1)
- kif14 (kinesin family member 14)
- cenatac (centrosomal AT-AC)
- osgep (O-sialoglycoprotein endopeptidase)
- wdfy4 (WDFY family member 4)
- vps13c (vacuolar protein sorting 13 homolog C)
- phc1 (polyhomeotic homolog 1)
- rrp7a (ribosomal RNA processing 7 homolog A)
- cep152 (centrosomal protein 152kDa)
- slf2 (SMC5-SMC6 complex localization factor 2)
- slc1a4 (solute carrier family 1 (glutamate/neutral amino acid transporter), member 4)
- nans (N-acetylneuraminate synthase)
- cdk4 (cyclin-dependent kinase 4)
- cask (calcium/calmodulin-dependent serine protein kinase (MAGUK family))
- donson (downstream neighbor of SON)
- yipf5 (Yip1 domain family member 5)
- blm (Bloom syndrome RecQ like helicase)
- ube3b (ubiquitin protein ligase E3B)
- cenpf (centromere protein F)
- gtf3c3 (general transcription factor IIIC subunit 3)
- ckap2l (cytoskeleton associated protein 2 like)
- nhej1 (non-homologous end joining factor 1)
- knl1 (kinetochore scaffold 1)
- sars1 (seryl-tRNA synthetase 1)
- tprkb (TP53RK binding protein)
- bub1 (BUB1 mitotic checkpoint serine/threonine kinase)
- ncaph (non-SMC condensin I complex subunit H)
- tp53rk (TP53 regulating kinase)
- cenpe (centromere protein E)
- znf335 (zinc finger protein 335)
- cox7b (cytochrome c oxidase subunit VIIb)
- hmgb3 (high mobility group box 3)
- pcnt (pericentrin)
- tuba1l (tubulin alpha 1 like)
- tubgcp6 (tubulin gamma complex component 6)
- kat6a (K(lysine) acetyltransferase 6A)
- col4a2 (collagen, type IV, alpha 2)
- gon4l (gon-4-like)
- smc5 (structural maintenance of chromosomes 5)
- flvcr1 (FLVCR choline and heme transporter 1)
- plk4 (polo like kinase 4)
- vps13b (vacuolar protein sorting 13 homolog B)
- pdcd6ip (programmed cell death 6 interacting protein)
- cep135 (centrosomal protein 135kDa)
- rab3gap2 (RAB3 GTPase activating non-catalytic protein subunit 2)
- tubgcp4 (tubulin gamma complex component 4)
- rbbp8 (retinoblastoma binding protein 8)
- meis2 (Meis homeobox 2)
- lmnb1 (lamin B1)
- nsmce2 (NSE2 (MMS21) homolog, SMC5-SMC6 complex SUMO ligase)
- trappc14 (trafficking protein particle complex subunit 14)
- kif11 (kinesin family member 11)
- ocln (occludin)
- mycn (MYCN proto-oncogene, bHLH transcription factor)
- tuba8 (tubulin alpha 8)
- tmx2 (thioredoxin related transmembrane protein 2)
- nup37 (nucleoporin 37kDa)
- gemin4 (gem nuclear organelle associated protein 4)
- nup133 (nucleoporin 133kDa)
- atr (ATR serine/threonine kinase)
- tuba1al (tubulin alpha 1a like)
- csnk1d (casein kinase 1 delta)
- rab18 (RAB18, member RAS oncogene family)
- tuba1c (tubulin alpha 1c)
- ier3ip1 (immediate early response 3 interacting protein 1)
- nup107 (nucleoporin 107kDa)
- tbc1d20 (TBC1 domain family member 20)
- cep57 (centrosomal protein 57kDa)

Identifier: DOID:10907
Synonyms: Congenital microcephaly; Microcephalies; microcephalus; microencephaly; Severe Congenital Microcephalies; Severe Congenital Microcephaly
Parent terms: is a congenital nervous system abnormality; is a Malformations of Cortical Development, Group I; is a Craniofacial Abnormalities
Child terms with annotated genes: pseudo-TORCH syndrome 1 (2); PHGDH deficiency (1); PSAT deficiency (1); neurodevelopmental disorder with microcephaly, absent speech, and hypotonia (1); Warburg micro syndrome (4); porencephaly (2); microcephaly with or without chorioretinopathy, lymphedema, or mental retardation (1); Feingold syndrome (1); Mowat-Wilson syndrome (1); MEHMO syndrome (1); syndromic X-linked intellectual disability Najm type (4); Christianson syndrome (1); severe combined immunodeficiency 124 (1); Seckel syndrome 1 (1); Seckel syndrome 4 (1); Seckel syndrome 2 (1); Arboleda-Tham syndrome (1); primary microcephaly (35); Zaki syndrome (1); spastic tetraplegia, thin corpus callosum, and progressive microcephaly (1); neurodevelopmental disorder with microcephaly, ataxia, and seizures (1); Li-Takada-Miyake syndrome (1); neurodevelopmental disorder with ataxia and brain abnormalities (1); neurodevelopmental disorder with dysmorphic facies, brain anomalies, and seizures (1); microcephaly, epilepsy, and diabetes syndrome (2); neurodevelopmental disorder with microcephaly, cortical malformations, and spasticity (1); Neu-Laxova syndrome 1 (1); mandibulofacial dysostosis, Guion-Almeida type (1); microcephaly, seizures, and developmental delay (1); spondyloepimetaphyseal dysplasia, Genevieve-type (1); mosaic variegated aneuploidy syndrome (7); Galloway-Mowat syndrome (10); microcephaly, growth deficiency, seizures, and brain malformations (1); neurodevelopmental disorder with microcephaly, cataracts, and renal abnormalities (1); intellectual developmental disorder with abnormal behavior, microcephaly, and short stature (1); complex cortical dysplasia with other brain malformations 15 (1); microcephaly-micromelia syndrome (1); Stromme syndrome (1); infantile cerebral and cerebellar atrophy with postnatal progressive microcephaly (1); Kaufman oculocerebrofacial syndrome (1); Cohen syndrome (3); cleft palate, cardiac defects, and intellectual disability (1); syndromic microphthalmia 13 (1); linear skin defects with multiple congenital anomalies 2 (1); CK syndrome (1); Filippi syndrome (1); lissencephaly 3 (10); lissencephaly 4 (1); lissencephaly 6 (1); Microcephalic Osteodysplastic Primordial Dwarfism (1); Microcephaly and Chorioretinopathy (3); Microcephaly, Growth Restriction, and Increased Sister Chromatid Exchange (2)
